Transcription factor: ZNF177 (zinc finger protein 177)
Species: Homo sapiens
Database: ChEA3 tissue library, adipose
Content: genes co-expressed with the factor in samples of this tissue

Co-expressed genes (300):
HMGN3, CRYGS, MTFR1L, SLC25A28, C19orf18, MTERF2, PDCL3P4, RP4-635E18.9, COA5, PJVK, BRF2, PKMP3, ZNF691, RPL9P29, SAP18, ZFYVE19, EIF2B1, HARS2, OCIAD1, BCAP31, ASPRV1, HSD17B3, MGST2, CHKB, MRPS25,
VIP, GDF9, C6orf136, ZNF211, TMEM254, OR2S1P, MTIF3, PPCS, KAT2A, AAAS, ISCU, ERMARD, POPDC2, VMA22, DCST2, CZIB, RTRAF, GLOD4, VAMP3, FAM156B, RP4-798A17.5, RP11-562I5.1, RPL23P2, PON2, TMEM42,
PIP4P1, DORIP1, FN3KRP, CDC16, CSAD, IST1, DNAJC8, MOCS2, GDPD3, HEPN1, MT-ND6, GUCA1B, TPRG1L, LRIT3, CDK5RAP3, ATP5MC2, PSMB1, RIOX2, TTC1, VPS29, CYP4F12, PSMD4, SKIC8, CD58, SOD1,
EIF2B5, GORASP1, TMEM230, MGST1, PSMB4, ERCC3, LYRM9, SNX3, HESX1, SVBP, LAPTM4A, RP11-326A19.5, DCTN6, ACOX2, ABHD14B, POU2AF3, PSMG2, MT-ND3, ZFAND2B, UNC50, PARL, SRP14, PEF1, ACAA1, MYL12B,
GTF2H4, SDR39U1, YBX2, COMMD7, CAPN11, PRDX6, BRK1, MT-ATP6, MKKS, FMO4, SLC66A3, GMPR2, COLQ, ATP5PO, ARL2BP, ZNF204P, ANAPC16, SBDS, CDNF, PFDN5, TMEM205, ZNF251, MIMS2, FAM219B, POLR3GL,
CCDC121, GOLGA7, ESD, COMMD3, C20orf96, SLC46A3, NGDN, GSTK1, EAPP, ING4, MEAF6, MTARC2, TMEM178A, AMY2B, WDR45, NIT1, DRAM2, SUPT7L, GNRH1, MRPS6, LETMD1, NDUFA5, M1AP, METTL5, SAT2,
THOC7, VPS45, C2orf76, TSPAN13, PLPBP, SRP9, CNPPD1, EIF3K, SLC35A1, GOLGA8J, TRIM60P18, CHMP2A, ITM2B, TMEM242, RNF5, RP13-104F24.1, MSH5-SAPCD1, ARHGAP42, STX8, TOMM6, CDRT4, ZSCAN16, SNAPIN, CMTM8, VDAC3,
NAXD, ARLN, PPP1R1A, SRI, REEP5, NPRL2, RNF167, H2BW2, PYGO2, MRPL16, MRFAP1L1, ZMYND12, SERPINB6, ANXA7, HPF1, AC132008.1, AK3, TTC31, TUSC2, UQCC6, EIF2D, PSMA3, PIGZ, ORMDL1, RBM6,
TMEM50B, GTF3A, ZNF706, ZCRB1, RBM22, PSMC5, PSMC1, ANAPC13, TRAPPC3, LYSET, AC006449.1, AC006449.2, CCDC178, ACYP1, BANF1, MAPK11, APBB3, PABPN1, SKP1, POLR2G, TMEM109, LMAN2L, HINT2, FAM50A, NOAZFP,
AMZ2, ME3, FRG1, DEMA1, SDHD, CYSTM1, FAHD2B, DPRX, YPEL5, ATP5PF, BCAS2, ZNF32, ECI2, DPH7, SELENBP1, RPL11, TERF2IP, PAIP1, CENPT, DXO, DHRS12, ARV1, DHRS1, GNG11, PSME3IP1,
CCDC107, MT-CO2, COX4I2, UBXN1, ETFRF1, ZSCAN9, HIBADH, ZBED11, TMEM126B, EBAG9, PRKAG1, SH3GL1P3, MRPL24, LGALS3, TSPAN3, ARL6IP5, IFT27, CRYAB, NR2C2AP, RAMP2, RP11-178C3.1, ELMOD3, FAM162B, AC015922.7, CHMP5,
GABARAPL2, SNHG28, QARS, MOAP1, RWDD3, PSMD13, FAM241B, MANBAL, ROM1, IDH3A, ADPRH, IDH3B, UBE2A, MT-CYB, SURF1, NME5, DTNBP1, RP11-298I3.5, PFDN1, GABARAP, FAM120AOS, BDH2, SCP2, POLR2K, RCBTB2
